GO term: response to triglyceride
Species: Mus musculus
Database: Gene Ontology annotations
Description: Any process that results in a change in state or activity of a cell or an organism (in terms of movement, secretion, enzyme production, gene expression, etc.) as a result of a triglyceride stimulus.
Identifier: GO:0034014
Synonyms: response to triacylglyceride; response to triacylglycerol
Parent terms: is a response to lipid; is a response to oxygen-containing compound
Child terms with annotated genes: cellular response to triglyceride (2)
Aspect: biological process
Evidence codes: IEA electronic annotation

Genes annotated directly (2):
- Apoa4 (apolipoprotein A-IV): involved in, IEA
- Hmgcs2 (3-hydroxy-3-methylglutaryl-Coenzyme A synthase 2): involved in, IEA

Further genes annotated to more specific terms (2):
- Gpld1 (glycosylphosphatidylinositol specific phospholipase D1)
- Xpo1 (exportin 1)
